EWSR1 (Homo sapiens): relations recorded in curated interaction databases (part 2 of 2)

EWSR1 interacts with NPM3 (BioGRID) [PMID 24999758]; NPPB (IntAct/BioGRID/HPRD) [PMID 16189514]; NR2C2 (BioGRID) [PMID 30463901]; NRBF2 (BioGRID) [PMID 24999758]; NSMCE2 (BioGRID) [PMID 24999758]; NSUN4 (IntAct/BioGRID/HPRD) [PMID 16189514]; NSUN5P2 (IntAct) [PMID 24502978]; NTNG2 (IntAct/BioGRID/HPRD) [PMID 16189514]; NTRK1 (BioGRID) [PMID 25921289]; NUCKS1 (BioGRID) [PMID 24999758]; NUDCD1 (IntAct) [PMID 29021621]; NUDT21 (BioGRID/HPRD) [PMID 16055720, 35831314]; NUDT5 (BioGRID) [PMID 24999758]; NUMA1 (BioGRID) [PMID 29884807]; NUP205 (IntAct) [PMID 24502978]; NUP210 (BioGRID) [PMID 24999758]; NUP35 (BioGRID) [PMID 32344865]; OBSL1 (BioGRID) [PMID 24711643]; OGT (BioGRID) [PMID 32994395]; OLA1 (BioGRID) [PMID 24999758]; OPTN (BioGRID) [PMID 31723608]; OR3A1 (BioGRID) [PMID 24999758]; OR52A1 (BioGRID) [PMID 24999758]; OTUB1 (BioGRID) [PMID 24999758]; OTX1 (BioGRID) [PMID 24999758].
EWSR1 interacts with P4HB (BioGRID) [PMID 24999758]; PABPC1 (HPRD) [PMID 16055720]; PABPN1 (BioGRID) [PMID 24999758]; PACSIN2 (BioGRID) [PMID 24999758]; PADI1 (BioGRID) [PMID 24999758]; PAK4 (IntAct) [PMID 29100370]; PARP1 (BioGRID) [PMID 24999758, 35013556]; PAX9 (BioGRID) [PMID 24999758]; PCBP1 (IntAct/BioGRID/HPRD) [PMID 16713569, 27684187]; PCF11 (BioGRID) [PMID 24999758]; PCLO (BioGRID) [PMID 24999758]; PCM1 (BioGRID) [PMID 21956701]; PCMTD1 (BioGRID) [PMID 29884807]; PCNA (BioGRID) [PMID 24999758]; PDHX (IntAct/BioGRID/HPRD) [PMID 16189514]; PDIA4 (BioGRID) [PMID 24999758]; PDIA6 (BioGRID) [PMID 24999758]; PDLIM4 (BioGRID) [PMID 24999758]; PEF1 (IntAct/BioGRID) [PMID 25416956]; PELP1 (BioGRID) [PMID 24999758]; PFDN2 (BioGRID) [PMID 24999758]; PFDN6 (BioGRID) [PMID 24999758]; PGK1 (BioGRID) [PMID 24999758]; PGLS (BioGRID/HPRD) [PMID 16189514]; PHAX (BioGRID) [PMID 24999758].
EWSR1 interacts with PHB1 (BioGRID) [PMID 27025967]; PHB2 (IntAct) [PMID 17353931]; PHRF1 (BioGRID) [PMID 24999758]; PICALM (BioGRID) [PMID 26344197]; PIH1D1 (BioGRID) [PMID 28515276]; PITX1 (BioGRID) [PMID 24999758]; PKM (BioGRID) [PMID 24999758]; PLEC (IntAct) [PMID 22240165]; PLEKHA4 (BioGRID) [PMID 31091453]; PLS3 (BioGRID) [PMID 24999758]; PLSCR1 (IntAct/BioGRID/HPRD) [PMID 16189514, 25416956]; PNISR (BioGRID) [PMID 24999758]; POLR2A (BioGRID/HPRD) [PMID 16055720, 20972445]; POLR2G (HPRD) [PMID 9704926]; POLR3A (IntAct/BioGRID) [PMID 20211142]; POR (BioGRID) [PMID 26344197]; POTEF (BioGRID) [PMID 29884807]; POU3F3 (BioGRID) [PMID 33961781]; POU4F1 (BioGRID/HPRD) [PMID 12432261]; POU5F1 (HPRD) [PMID 15917470]; PPARGC1A (BioGRID) [PMID 25918410]; PPIA (BioGRID) [PMID 24999758]; PPIAP22 (BioGRID) [PMID 24999758]; PPIB (BioGRID) [PMID 24999758]; PPIE (BioGRID) [PMID 27684187].
EWSR1 interacts with PPIL1 (BioGRID) [PMID 24999758]; PPM1G (BioGRID) [PMID 24999758]; PPP1R2 (BioGRID) [PMID 24999758]; PQBP1 (BioGRID) [PMID 24999758]; PRCC (BioGRID) [PMID 24999758]; PRDX2 (BioGRID) [PMID 24999758]; PRDX4 (BioGRID) [PMID 24999758]; PRKAB1 (IntAct) [PMID 17353931]; PRKCA (HPRD) [PMID 9341188]; PRKCSH (BioGRID) [PMID 24999758]; PRKDC (IntAct) [PMID 24502978]; PRKN (BioGRID) [PMID 35509820]; PRMT1 (IntAct/BioGRID) [PMID 16879614, 18320585, 23455924, 34728620]; PRMT5 (BioGRID) [PMID 29884807]; PRMT8 (IntAct/BioGRID) [PMID 18320585, 26186194, 28514442, 33961781]; PROSER1 (BioGRID) [PMID 24999758]; PRPF40A (BioGRID) [PMID 24999758]; PRPF6 (BioGRID) [PMID 29884807]; PRPS1 (BioGRID) [PMID 35831314]; PRR12 (BioGRID) [PMID 24999758]; PRR13 (IntAct/BioGRID) [PMID 25416956]; PRRC2A (BioGRID) [PMID 21988832]; PRTFDC1 (IntAct/BioGRID/HPRD) [PMID 16189514]; PRUNE2 (IntAct/BioGRID/HPRD) [PMID 16189514]; PSIP1 (BioGRID) [PMID 24999758].
EWSR1 interacts with PSMA4 (BioGRID) [PMID 24999758]; PSMC6 (BioGRID) [PMID 24999758]; PSMD7 (BioGRID) [PMID 24999758]; PSME3IP1 (BioGRID) [PMID 24999758]; PTGES3 (BioGRID) [PMID 24999758]; PTK2B (BioGRID/HPRD) [PMID 10322114]; PTP4A2 (BioGRID) [PMID 36300783]; PTP4A3 (BioGRID) [PMID 33961781]; PUF60 (IntAct/BioGRID) [PMID 17353931]; PUS7 (BioGRID) [PMID 24999758]; PWP2 (IntAct) [PMID 24502978]; PXN (BIND) [PMID 15163412]; QKI (BioGRID) [PMID 24999758]; R3HDM1 (BioGRID) [PMID 24999758]; RAB1A (IntAct) [PMID 24502978]; RAB37 (IntAct/BioGRID/HPRD) [PMID 16189514]; RAD21 (BioGRID) [PMID 22145905]; RAD23A (IntAct/BioGRID/HPRD) [PMID 16189514]; RAD23B (BioGRID) [PMID 24999758]; RAF1 (BioGRID) [PMID 36244648]; RALY (IntAct) [PMID 24502978]; RALYL (IntAct/BioGRID) [PMID 16189514, 24502978]; RANBP1 (BioGRID) [PMID 24999758]; RANBP9 (BioGRID) [PMID 35833506]; RARA (BioGRID) [PMID 24999758].
EWSR1 interacts with RASL10A (HPRD) [PMID 16189514]; RASL11B (IntAct/BioGRID/HPRD) [PMID 16189514]; RASSF1 (IntAct) [PMID 18347058]; RBBP6 (BioGRID) [PMID 24999758]; RBM33 (BioGRID) [PMID 24999758]; RBM45 (BioGRID) [PMID 29884807]; RBM8A (BioGRID) [PMID 24999758]; RBMX (BioGRID) [PMID 29884807]; RBPMS (IntAct/BioGRID/HPRD) [PMID 16189514]; RC3H1 (BioGRID) [PMID 30209976]; RC3H2 (BioGRID) [PMID 30209976]; RCHY1 (BioGRID) [PMID 34091597]; RECQL4 (BioGRID) [PMID 29229926]; REST (BioGRID) [PMID 27976729]; RET (BioGRID) [PMID 21956701]; RFC4 (BioGRID) [PMID 24999758]; RFX3 (IntAct/BioGRID) [PMID 20211142]; RFX5 (BioGRID) [PMID 24999758]; RHOXF2 (IntAct/BioGRID/HPRD) [PMID 16189514]; RIC1 (IntAct) [PMID 24502978]; RIGI (BioGRID) [PMID 32513696]; RIOK2 (IntAct/BioGRID) [PMID 23455922]; RMND5B (IntAct/BioGRID/HPRD) [PMID 16189514]; RNF113A (BioGRID) [PMID 24999758, 35819319]; RNF114 (BioGRID) [PMID 24999758].
EWSR1 interacts with RNF139 (HPRD) [PMID 16189514]; RNF168 (BioGRID) [PMID 22939629]; RNF183 (IntAct/BioGRID) [PMID 16189514]; RNF2 (BioGRID) [PMID 24457600]; RNF40 (BioGRID) [PMID 24999758]; RNF8 (BioGRID) [PMID 35831895]; RNU1-1 (BioGRID) [PMID 29884807]; RPA1 (BioGRID) [PMID 24332808]; RPA2 (BioGRID) [PMID 24332808]; RPA3 (BioGRID) [PMID 24332808]; RPL12 (BioGRID) [PMID 24999758]; RPL12P14 (BioGRID) [PMID 24999758]; RPL12P19 (BioGRID) [PMID 24999758]; RPL12P2 (BioGRID) [PMID 24999758]; RPL12P32 (BioGRID) [PMID 24999758]; RPL12P35 (BioGRID) [PMID 24999758]; RPL29 (BioGRID) [PMID 24999758]; RPL31 (IntAct/BioGRID/HPRD) [PMID 16189514, 24999758]; RPL7A (BioGRID) [PMID 24999758]; RPL8 (BioGRID) [PMID 24999758]; RPLP0 (BioGRID) [PMID 24999758]; RPLP0P2 (BioGRID) [PMID 24999758]; RPLP0P6 (BioGRID) [PMID 24999758]; RPLP2 (BioGRID) [PMID 24999758]; RPLP2P3 (BioGRID) [PMID 24999758].
EWSR1 interacts with RPRD1A (BioGRID) [PMID 24999758]; RPRD1B (BioGRID) [PMID 24999758]; RPS10 (BioGRID) [PMID 24999758]; RPS10P11 (BioGRID) [PMID 24999758]; RPS10P13 (BioGRID) [PMID 24999758]; RPS10P22 (BioGRID) [PMID 24999758]; RPS10P4 (BioGRID) [PMID 24999758]; RPS10P7 (BioGRID) [PMID 24999758]; RPS15A (IntAct/BioGRID/HPRD) [PMID 16189514]; RPS18P12 (BioGRID) [PMID 24999758]; RPS18P5 (BioGRID) [PMID 24999758]; RPS19 (BioGRID) [PMID 24999758]; RPS25 (BioGRID) [PMID 24999758]; RPS25P8 (BioGRID) [PMID 24999758]; RPS27A (IntAct/BioGRID) [PMID 24502978, 24999758]; RPS6KB2 (BioGRID) [PMID 25324306]; RPSA (BioGRID) [PMID 24999758]; RPSA2 (BioGRID) [PMID 24999758]; RPSAP15 (BioGRID) [PMID 24999758]; RPSAP18 (BioGRID) [PMID 24999758]; RPSAP19 (BioGRID) [PMID 24999758]; RPSAP29 (BioGRID) [PMID 24999758]; RPSAP61 (BioGRID) [PMID 24999758]; RPSAP8 (BioGRID) [PMID 24999758]; RPSAP9 (BioGRID) [PMID 24999758].
EWSR1 interacts with RRBP1 (BioGRID) [PMID 24999758]; RRP15 (BioGRID) [PMID 24999758]; RSF1 (BioGRID) [PMID 24999758]; RSL24D1 (BioGRID) [PMID 24999758]; RUNX1 (BioGRID) [PMID 28533407]; RUVBL1 (BioGRID) [PMID 24999758]; S100A9 (BioGRID) [PMID 24999758]; SAE1 (BioGRID) [PMID 24999758]; SAFB (BioGRID) [PMID 24999758]; SAFB2 (BioGRID) [PMID 29884807]; SALL2 (IntAct/BioGRID/HPRD) [PMID 16189514]; SAP30BP (BioGRID) [PMID 22939629, 24999758]; SARNP (BioGRID) [PMID 24999758]; SCARNA22 (BioGRID) [PMID 22751105]; SCMH1 (IntAct/BioGRID) [PMID 20211142]; SDCBP (BioGRID) [PMID 24999758]; SDF2L1 (BioGRID) [PMID 24999758]; SEC13 (BioGRID) [PMID 24999758]; SEC23A (BioGRID) [PMID 24999758]; SEC24A (IntAct/BioGRID) [PMID 25416956]; SEC24C (BioGRID) [PMID 24999758]; SEC24D (IntAct/BioGRID) [PMID 25416956]; SELENOI (BioGRID/HPRD) [PMID 16189514]; SERBP1 (IntAct) [PMID 24205981]; SERP2 (IntAct/BioGRID/HPRD) [PMID 16189514].
EWSR1 interacts with SERPINB3 (BioGRID) [PMID 24999758]; SF1 (BioGRID/HPRD) [PMID 9660765, 16055720]; SF3B1 (BioGRID) [PMID 29884807]; SF3B2 (BioGRID) [PMID 29884807]; SF3B3 (IntAct/BioGRID) [PMID 24502978, 29884807]; SF3B4 (BioGRID) [PMID 21988832, 24999758]; SFPQ (IntAct/BioGRID) [PMID 28514442, 33961781]; SFSWAP (BioGRID) [PMID 24999758]; SFXN1 (BioGRID) [PMID 22939629]; SH3GL1 (BioGRID) [PMID 24999758]; SIRT1 (BioGRID) [PMID 24999758]; SIRT7 (BioGRID) [PMID 22586326]; SKOR1 (IntAct) [PMID 24502978]; SLAMF1 (BioGRID) [PMID 24999758]; SLC1A1 (IntAct/BioGRID/HPRD) [PMID 16189514]; SLC22A24 (IntAct/BioGRID/HPRD) [PMID 16189514]; SLC25A5 (IntAct) [PMID 24502978]; SLC4A1AP (BioGRID) [PMID 24999758]; SLX9 (BioGRID) [PMID 24999758]; SMAD1 (BIND/IntAct/HPRD) [PMID 15231748, 20211142]; SMAD4 (IntAct/BioGRID/HPRD) [PMID 16189514, 29892012, 31515488]; SMARCA4 (BioGRID) [PMID 30962207]; SMARCAL1 (BioGRID) [PMID 35831314]; SMARCC1 (BioGRID) [PMID 24999758, 30962207]; SMARCC2 (BioGRID) [PMID 24999758, 30962207].
EWSR1 interacts with SMARCE1 (BioGRID/HPRD) [PMID 16055720, 24999758]; SMN1 (BioGRID) [PMID 19928837, 29884807]; SMN2 (BioGRID) [PMID 19928837, 29884807]; SMNDC1 (IntAct/BioGRID) [PMID 17353931, 24999758]; SMTN (BioGRID) [PMID 24999758]; SNAP29 (BioGRID) [PMID 24999758]; SNRNP200 (BioGRID) [PMID 29884807]; SNRNP40 (BioGRID) [PMID 37689310]; SNRNP70 (BioGRID) [PMID 29884807]; SNRPA (BioGRID) [PMID 24999758, 29884807]; SNRPB (BioGRID) [PMID 29884807]; SNRPB2 (BioGRID) [PMID 29884807]; SNRPC (BioGRID/HPRD) [PMID 10827180, 29884807]; SNRPD1 (BioGRID) [PMID 29884807]; SNRPD2 (BioGRID) [PMID 29884807]; SNRPD3 (BioGRID) [PMID 29884807]; SNRPE (BioGRID) [PMID 24999758]; SNRPEP2 (BioGRID) [PMID 24999758]; SNRPF (BioGRID) [PMID 29884807]; SNX18 (BioGRID) [PMID 24999758]; SOD1 (BioGRID) [PMID 24999758]; SOX2 (BioGRID) [PMID 21280222]; SOX21 (BioGRID) [PMID 33961781]; SOX5 (IntAct/BioGRID) [PMID 35140242]; SOX7 (BioGRID) [PMID 24999758].
EWSR1 interacts with SPAG7 (BioGRID) [PMID 24999758]; SPART (HPRD) [PMID 16055720]; SPDL1 (BioGRID) [PMID 24999758]; SPOP (BioGRID) [PMID 32905556]; SPTAN1 (BioGRID) [PMID 24999758]; SPTBN1 (BioGRID) [PMID 24999758]; SRC (HPRD) [PMID 10838070]; SRF (HPRD) [PMID 8604338]; SRPK1 (IntAct/BioGRID) [PMID 25852190]; SRRM1 (BioGRID) [PMID 24999758]; SRRT (BioGRID) [PMID 24999758]; SRSF1 (BioGRID) [PMID 24999758, 29884807]; SRSF11 (BioGRID) [PMID 24999758]; SRSF2 (BioGRID) [PMID 24999758]; SRSF3 (BioGRID) [PMID 24999758, 29884807]; SRSF4 (BioGRID) [PMID 29884807]; SRSF5 (BioGRID) [PMID 22939629]; SRSF6 (BioGRID) [PMID 24999758]; SRSF7 (BioGRID) [PMID 24999758, 29884807]; SRSF9 (BioGRID) [PMID 24999758]; SSB (BioGRID) [PMID 24999758]; SSBP2 (IntAct/BioGRID/HPRD) [PMID 16189514]; SSBP3 (IntAct/BioGRID) [PMID 25416956]; STIP1 (BioGRID) [PMID 24999758]; STK24 (IntAct) [PMID 17353931].
EWSR1 interacts with STK38 (BioGRID) [PMID 24999758]; STOML2 (BioGRID) [PMID 24999758]; STX12 (BioGRID) [PMID 24999758]; SUMO1 (BioGRID) [PMID 24999758]; SUMO1P3 (BioGRID) [PMID 24999758]; SUMO2 (BioGRID) [PMID 24999758]; SUMO2P1 (BioGRID) [PMID 24999758]; SUMO3 (BioGRID) [PMID 24999758]; SUPT16H (BioGRID) [PMID 24999758]; SUPT16HP1 (BioGRID) [PMID 24999758]; SUPT4H1 (IntAct/BioGRID) [PMID 20211142]; SUV39H2 (IntAct/BioGRID/HPRD) [PMID 16189514]; SUZ12 (IntAct/BioGRID) [PMID 20211142, 24457600]; SYNCRIP (BioGRID) [PMID 24981860]; TAF1 (HPRD) [PMID 9488465]; TAF15 (IntAct/BioGRID) [PMID 23975937, 29884807, 35831314]; TAF4 (BioGRID) [PMID 24999758]; TAF9B (BioGRID) [PMID 24999758]; TAGLN (IntAct) [PMID 32774160]; TALDO1 (BioGRID) [PMID 24999758]; TARDBP (BioGRID) [PMID 29884807, 35831314]; TBX3 (BioGRID) [PMID 27684187]; TBX5 (BioGRID) [PMID 35182466]; TCF20 (BioGRID) [PMID 24999758]; TCF7L2 (BioGRID) [PMID 27684187].
EWSR1 interacts with TCIRG1 (BioGRID) [PMID 22939629]; TDRD3 (BioGRID) [PMID 18632687]; TFAP2A (BioGRID) [PMID 24999758, 35271311]; TFE3 (BioGRID) [PMID 24999758]; TFG (IntAct/BioGRID) [PMID 24999758, 25416956]; TGOLN2 (BioGRID) [PMID 35696571]; THRAP3 (BioGRID) [PMID 29884807]; TIA1 (BioGRID) [PMID 29884807]; TMEM126A (BioGRID) [PMID 22939629]; TMF1 (IntAct) [PMID 24502978]; TMSB4Y (IntAct/BioGRID/HPRD) [PMID 16189514]; TMX1 (BioGRID) [PMID 24999758]; TNIP2 (BioGRID) [PMID 27609421]; TNPO1 (BioGRID) [PMID 35271311]; TOE1 (BioGRID) [PMID 29884807]; TOMM22 (BioGRID) [PMID 24999758]; TONSL (IntAct/BioGRID) [PMID 20211142]; TP53 (BioGRID) [PMID 22266186]; TP53BP1 (IntAct/BioGRID) [PMID 29656893]; TPGS2 (IntAct/BioGRID/HPRD) [PMID 16189514]; TPI1 (BioGRID) [PMID 24999758]; TPI1P1 (BioGRID) [PMID 24999758]; TPX2 (BioGRID) [PMID 33961781]; TRA2A (BioGRID) [PMID 24999758]; TRA2B (BioGRID) [PMID 24999758].
EWSR1 interacts with TRAF1 (IntAct/BioGRID) [PMID 25416956]; TRAF2 (IntAct/BioGRID) [PMID 25416956]; TRAF3 (BioGRID) [PMID 21988832, 35271311]; TRIM31 (BioGRID) [PMID 34650049]; TRIM33 (BioGRID) [PMID 24999758]; TRIM37 (IntAct/BioGRID/HPRD) [PMID 16189514]; TRIM5 (IntAct/BioGRID) [PMID 20211142]; TRIM67 (BioGRID) [PMID 36215168]; TRIM8 (BioGRID) [PMID 34329586]; TRIP4 (BioGRID) [PMID 27684187]; TRPV5 (IntAct/BioGRID/HPRD) [PMID 16189514]; TSG101 (BioGRID) [PMID 19542561]; TSPAN3 (IntAct/BioGRID/HPRD) [PMID 16189514]; TTC7A (BioGRID) [PMID 29884807]; TTN (BioGRID) [PMID 24999758]; TUBB4A (HPRD) [PMID 16189514]; TULP2 (IntAct/BioGRID/HPRD) [PMID 16189514]; TXN (BioGRID) [PMID 24999758]; U2AF1 (BioGRID) [PMID 24999758]; U2AF2 (BioGRID) [PMID 24999758]; UBAP2 (HPRD) [PMID 16055720]; UBAP2L (BioGRID/HPRD) [PMID 16055720, 35831314]; UBASH3B (BioGRID) [PMID 24189400]; UBE2M (BioGRID) [PMID 24999758, 28581483]; UBE2MP1 (BioGRID) [PMID 24999758].
EWSR1 interacts with UBE2T (BioGRID) [PMID 24999758]; UBFD1 (BioGRID) [PMID 24999758]; UBN2 (BioGRID) [PMID 24999758]; UBQLN2 (BioGRID) [PMID 30442662]; UBTF (BioGRID) [PMID 24999758]; UFL1 (BioGRID) [PMID 32807901]; UPF1 (BioGRID) [PMID 24999758]; USF1 (BioGRID) [PMID 24999758]; USP19 (BioGRID) [PMID 30700749]; USP7 (IntAct/BioGRID/HPRD) [PMID 16713569]; VBP1 (BioGRID) [PMID 24999758]; VCAM1 (BioGRID) [PMID 19738201]; VCL (BioGRID) [PMID 24999758]; VCP (BioGRID) [PMID 29884807]; VDAC1 (BioGRID) [PMID 24999758]; VDAC1P1 (BioGRID) [PMID 24999758]; VIRMA (BioGRID) [PMID 29507755]; VPS72 (IntAct/BioGRID/HPRD) [PMID 16189514, 24999758]; WAC (BioGRID) [PMID 24999758]; WBP11 (BioGRID) [PMID 24999758]; WBP2 (BioGRID) [PMID 24999758]; WBP4 (IntAct/BioGRID) [PMID 16055720, 24999758]; WDR37 (IntAct/BioGRID/HPRD) [PMID 16189514]; WDR5 (BioGRID) [PMID 33022573]; WFS1 (IntAct) [PMID 32814053].
EWSR1 interacts with WIZ (BioGRID) [PMID 24999758]; WNT10A (BioGRID) [PMID 24999758]; WT1 (HPRD) [PMID 10838070]; WWP1 (IntAct/BioGRID/HPRD) [PMID 16189514]; WWP2 (IntAct/BioGRID/HPRD) [PMID 16189514, 31048545]; XRCC5 (BioGRID) [PMID 24999758]; XRCC6 (BioGRID) [PMID 30585729]; YAF2 (BioGRID) [PMID 27684187]; YBX1 (BioGRID) [PMID 20972445]; YWHAG (HPRD) [PMID 15324660]; YWHAZ (BioGRID) [PMID 24999758]; YY1AP1 (IntAct/BioGRID/HPRD) [PMID 16189514, 21988832]; ZBTB1 (IntAct/BioGRID) [PMID 20211142]; ZBTB18 (IntAct) [PMID 35800763]; ZC3H18 (BioGRID) [PMID 29298432]; ZC3HAV1L (BioGRID) [PMID 24999758]; ZCCHC8 (BioGRID) [PMID 29884807]; ZDHHC3 (IntAct/BioGRID/HPRD) [PMID 16189514]; ZEB1 (BioGRID) [PMID 24999758]; ZFR (BioGRID) [PMID 29884807]; ZFYVE21 (BioGRID) [PMID 20890123]; ZHX3 (BioGRID) [PMID 24999758]; ZNF165 (IntAct/BioGRID/HPRD) [PMID 16189514]; ZNF184 (IntAct/BioGRID) [PMID 20211142]; ZNF207 (BioGRID) [PMID 24999758].
EWSR1 interacts with ZNF217 (BioGRID) [PMID 27684187]; ZNF326 (BioGRID) [PMID 29884807]; ZNF383 (IntAct/BioGRID) [PMID 20211142]; ZNF638 (BioGRID) [PMID 29884807]; ZNF768 (BioGRID) [PMID 24981860]; ZRANB1 (BioGRID) [PMID 35944360]; ZRANB2 (BioGRID) [PMID 24999758].
EWSR1 is in a complex with CPSF6 (CORUM) [PMID 16055720]; DDX1 (CORUM) [PMID 15531877]; DDX17 (CORUM) [PMID 15531877]; DDX3X (CORUM) [PMID 15531877]; DDX5 (CORUM) [PMID 15531877]; DGCR8 (CORUM) [PMID 15531877]; DHX15 (CORUM) [PMID 15531877]; DROSHA (CORUM) [PMID 15531877]; FUS (CORUM) [PMID 15531877]; HNRNPDL (CORUM) [PMID 15531877]; HNRNPH1 (CORUM) [PMID 15531877]; HNRNPM (CORUM) [PMID 15531877]; HNRNPU (CORUM) [PMID 15531877]; HNRNPUL1 (CORUM) [PMID 15531877]; ILF2 (CORUM) [PMID 15531877]; ILF3 (CORUM) [PMID 15531877]; ITCH (CORUM) [PMID 16055720]; NUDT21 (CORUM) [PMID 16055720]; POLR2A (CORUM) [PMID 16055720]; RALY (CORUM) [PMID 15531877]; SRPK1 (CORUM) [PMID 15531877]; TAF15 (CORUM) [PMID 15531877]; TARDBP (CORUM) [PMID 15531877]; UBAP2L (CORUM) [PMID 16055720].